Cell type: Endothelial cell, Undefined, Non-small Cell Lung Cancer
Species: Homo sapiens
Database: CellMarker 2.0
Cell Ontology: CL:0000115
Papers: An Integrated Gene Expression Landscape Profiling Approach to Identify Lung Tumor Endothelial Cell Heterogeneity and Angiogenic Candidates. Cancer cell 2020 (PMID 31935371)
Tissue: Undefined
Condition: Non-small Cell Lung Cancer

Marker genes (2):
- CDH5 (cadherin 5): experiment (PMID 31935371)
- PECAM1 (platelet and endothelial cell adhesion molecule 1): experiment (PMID 31935371)
